microRNA set: GO0071305 cellular response to vitamin d
Species: Rattus norvegicus
Database: miEAA, miRWalk GO mature

microRNAs (2):
- rno-miR-124-3p
- rno-miR-29b-3p
